leukotriene receptor activity (GO:0004974)
Mus musculus, miEAA, GO Annotations indirect mature

microRNAs (26):
mmu-miR-466m-3p, mmu-miR-467g, mmu-miR-466p-3p, mmu-miR-448-3p, mmu-miR-466n-3p, mmu-miR-669j, mmu-miR-466a-3p, mmu-miR-669k-3p, mmu-miR-1b-5p, mmu-miR-466o-5p, mmu-miR-134-5p, mmu-miR-466c-3p, mmu-miR-466o-3p, mmu-miR-669m-3p, mmu-miR-466b-5p, mmu-miR-466l-3p, mmu-miR-1199-5p, mmu-miR-669f-3p, mmu-miR-669h-3p, mmu-miR-466b-3p, mmu-miR-466e-3p, mmu-miR-466c-5p, mmu-miR-3073a-3p, mmu-miR-466d-3p, mmu-miR-297b-3p,
mmu-miR-669i
